# KDM5B (lysine demethylase 5B) (part 2 of 8)

Organism: Homo sapiens
Source: GTRD 20.06
Method: at least one ChIP-seq meta-cluster of the factor in the promoter, -1000 to +100 bp from the transcription start site

Bound genes, continued:
ATP6V1D, ATP6V1E1, ATP6V1E2, ATP6V1F, ATP6V1G1, ATP6V1G2, ATP6V1G2-DDX39B, ATP6V1H, ATP7A, ATP7B, ATP8A1, ATP8A2, ATP8B1, ATP8B1-AS1, ATP8B2, ATP8B3, ATP8B4, ATP9A, ATP9B, ATPAF1, ATPAF2, ATPSCKMT, ATR, ATRAID, ATRN,
ATRNL1, ATRX, ATXN1, ATXN10, ATXN1L, ATXN2, ATXN2-AS, ATXN2L, ATXN3, ATXN7, ATXN7L1, ATXN7L2, ATXN7L3, ATXN7L3-AS1, ATXN7L3B, AUH, AUNIP, AUP1, AURKA, AURKAIP1, AURKB, AURKBP1, AUTS2, AVEN, AVIL,
AVL9, AVPI1, AVPR1A, AVPR1B, AVPR1B-DT, AWAT2, AXDND1, AXIN1, AXIN2, AXL, AZGP1, AZGP1P1, AZGP1P2, AZI2, AZIN1, AZIN2, AZU1, AZU1P1, B2M, B3GALNT1, B3GALNT2, B3GALT1-AS1, B3GALT4, B3GALT5, B3GALT5-AS1,
B3GALT6, B3GALT9, B3GAT1, B3GAT3, B3GLCT, B3GNT2, B3GNT3, B3GNT4, B3GNT5, B3GNT7, B3GNT8, B4GALNT1, B4GALNT2, B4GALNT4, B4GALT1, B4GALT1-AS1, B4GALT2, B4GALT3, B4GALT4, B4GALT5, B4GALT6, B4GALT7, B4GAT1, B4GAT1-DT, B9D1,
B9D2, BABAM1, BABAM2, BACC1, BACE1, BACH2, BAD, BAG1, BAG2, BAG3, BAG4, BAG5, BAG6, BAHCC1, BAHD1, BAIAP2, BAIAP2-DT, BAIAP2L1, BAIAP2L2, BAIAP3, BAK1, BAMBI, BANCR, BANF1, BANK1,
BANP, BAP1, BARD1, BARHL1, BARX2, BASP1, BASP1-AS1, BATF2, BATF3, BAX, BAZ1A, BAZ1A-AS1, BAZ1B, BAZ2A, BAZ2B, BBC3, BBIP1, BBLN, BBOF1, BBOX1, BBOX1-AS1, BBS1, BBS10, BBS12, BBS2,
BBS4, BBS5, BBS7, BBS7-DT, BBS9, BBX, BCAM, BCAN-AS2, BCAP29, BCAP31, BCAR1, BCAR3, BCAS1, BCAS2, BCAS3, BCAS4, BCAT1, BCAT2, BCCIP, BCDIN3D, BCDIN3D-AS1, BCKDHA, BCKDHB, BCKDK, BCL10,
BCL11A, BCL11B, BCL2, BCL2L1, BCL2L11, BCL2L12, BCL2L13, BCL2L2, BCL2L2-PABPN1, BCL3, BCL6, BCL6B, BCL7A, BCL7B, BCL7C, BCL9, BCL9L, BCLAF1, BCO2, BCOR, BCORL1, BCR, BCRP2, BCRP3, BCRP8,
BCS1L, BCYRN1, BDH1, BDH2, BDKRB1, BDKRB2, BDNF, BDNF-AS, BDP1, BEAN1, BECN1, BEGAIN, BEND3, BEND6, BEND7, BEST1, BEST3, BEST4, BET1, BET1L, BEX2, BEX3, BEX4, BFAR, BFSP1,
BFSP2, BHLHE22-AS1, BHLHE40, BHLHE40-AS1, BHLHE41, BICD1, BICD1-AS1, BICD2, BICDL1, BICRA, BICRA-AS2, BICRAL, BID, BIK, BIN1, BIN2, BIN3, BIRC2, BIRC3, BIRC5, BIRC6, BIRC7, BISPR, BIVM, BKGD,
BLACAT1, BLCAP, BLM, BLMH, BLNK, BLOC1S1, BLOC1S2, BLOC1S3, BLOC1S5, BLOC1S5-TXNDC5, BLOC1S6, BLTP1, BLTP2, BLTP3A, BLTP3B, BLTP3B-DT, BLVRA, BLVRB, BLZF1, BMAL1, BMAL2, BMERB1, BMF, BMI1, BMP1,
BMP2K, BMP2K-DT, BMP3, BMP4, BMP6, BMP7, BMP8A, BMP8B, BMPER, BMPR1A, BMPR1AP1, BMPR1B, BMPR2, BMS1, BMS1P1, BMS1P17, BMS1P4, BMS1P4-AGAP5, BNC2, BNIP1, BNIP2, BNIP3, BNIP3L, BNIP3P1, BNIPL,
BOC, BOD1, BOD1L1, BOK, BOLA1, BOLA2B, BOLA2P2, BOLA2P3, BOLA3, BOLA3-DT, BOP1, BORA, BORCS5, BORCS7, BORCS8, BPGM, BPHL, BPI, BPIFB1, BPNT1, BPNT2, BPTF, BRAF, BRAP, BRAT1,
BRCA1, BRCA2, BRCC3, BRD1, BRD10, BRD2, BRD3, BRD3OS, BRD4, BRD7, BRD8, BRD9, BRD9P1, BRF1, BRF2, BRI3, BRI3BP, BRICD5, BRINP1, BRINP2, BRINP3, BRINP3-DT, BRIP1, BRIX1, BRK1,
BRME1, BRMS1, BRMS1L, BROX, BRPF1, BRPF3, BRSK1, BRSK2, BRWD1, BRWD3, BSCL2, BSDC1, BSG, BSN, BSN-DT, BSPRY, BST2, BSX, BTAF1, BTBD1, BTBD10, BTBD19, BTBD2, BTBD3, BTBD6,
BTBD7, BTBD9, BTC, BTD, BTF3, BTF3L4, BTG1, BTG2, BTG2-DT, BTG3, BTG3-AS1, BTG4, BTK, BTN2A1, BTN2A2, BTN2A3P, BTN3A2, BTNL12P, BTNL9, BTRC, BUB1, BUB1B, BUB3, BUD13, BUD13-DT,
BUD23, BUD31, BX284668.6, BX322234.2, BX323046.1, BX470209.2, BX539320.1, BYSL, BZW1, BZW1-AS1, BZW2, C10orf143, C10orf53, C10orf62, C10orf67, C10orf67-AS1, C10orf71, C10orf88, C10orf88B, C10orf90, C10orf95-AS1, C11orf21, C11orf24, C11orf52, C11orf58,
C11orf65, C11orf68, C11orf71, C11orf86, C11orf91, C11orf96, C11orf97, C11orf98, C12orf42, C12orf43, C12orf56, C12orf57, C12orf60, C12orf75, C12orf76, C14orf119, C14orf132, C14orf39, C14orf93, C15orf40, C15orf61, C15orf62, C16orf46, C16orf46-AS1, C16orf86,
C16orf90, C16orf95, C16orf95-DT, C17orf100, C17orf113, C17orf114, C17orf58, C17orf67, C17orf75, C18orf32, C18orf54, C19orf12, C19orf25, C19orf33, C19orf38, C19orf44, C19orf47, C19orf48P, C19orf53, C19orf67, C19orf73, C19orf81, C19orf84, C1D, C1GALT1,
C1GALT1C1, C1GALT1C1L, C1orf105, C1orf116, C1orf122, C1orf159, C1orf167, C1orf174, C1orf198, C1orf21, C1orf21-DT, C1orf216, C1orf220, C1orf232, C1orf35, C1orf50, C1orf52, C1orf53, C1orf56, C1orf74, C1QA, C1QBP, C1QL1, C1QL2, C1QL3,
C1QL4, C1QTNF1, C1QTNF3, C1QTNF5, C1QTNF6, C1R, C1RL, C1RL-AS1, C1S, C2, C20orf141, C20orf144, C20orf203, C20orf204, C20orf96, C21orf58, C21orf91, C22orf23, C22orf39, C22orf46P, C2CD2, C2CD2L, C2CD3, C2CD4A, C2CD4B,
C2CD4C, C2CD5, C2orf15, C2orf42, C2orf48, C2orf68, C2orf69, C2orf76, C2orf78, C2orf92, C3, C3AR1, C3orf18, C3orf36, C3orf38, C3orf49, C3orf52, C3orf62, C3orf70, C3orf80, C3orf86P, C4BPB, C4orf17, C4orf33, C4orf36,
C4orf46, C5, C5AR1, C5AR2, C5orf15, C5orf22, C5orf24, C5orf34, C5orf47, C5orf63, C6orf118, C6orf120, C6orf132, C6orf136, C6orf141, C6orf47, C6orf52, C6orf62, C6orf89, C7orf25, C7orf57, C8G, C8orf33, C8orf34, C8orf34-AS1,
C8orf44, C8orf48, C8orf58, C8orf74, C8orf76, C8orf82, C8orf88, C9, C9orf152, C9orf163, C9orf40, C9orf43, C9orf72, C9orf78, C9orf85, CA1, CA10, CA11, CA12, CA13, CA14, CA2, CA5B, CA5BP1, CA7,
CA8, CA9, CAAP1, CAB39, CAB39L, CABCOCO1, CABIN1, CABLES1, CABLES2, CABP1, CABP1-DT, CABYR, CACFD1, CACHD1, CACNA1A, CACNA1D, CACNA1E, CACNA1G, CACNA1G-AS1, CACNA1H, CACNA1I, CACNA2D1, CACNA2D2, CACNA2D3-AS1, CACNA2D4,
CACNB1, CACNB3, CACNB4, CACNG2, CACNG6, CACNG7, CACNG8, CACTIN, CACTIN-AS1, CACUL1, CACYBP, CACYBPP3, CAD, CADM1, CADM2, CADM4, CADPS, CADPS2, CAGE1, CALB1, CALB2, CALCA, CALCB, CALCOCO1, CALCOCO2,
CALCR, CALD1, CALHM2, CALHM4, CALHM5, CALHM6, CALM1, CALM2, CALM3, CALML5, CALN1, CALR, CALR3, CALU, CALY, CAMK1, CAMK1D, CAMK2A, CAMK2D, CAMK2G, CAMK2N1, CAMK2N2, CAMK4, CAMKK1, CAMKK2,
CAMKMT, CAMLG, CAMP, CAMSAP1, CAMSAP2, CAMSAP3, CAMTA1, CAMTA2, CAND1, CAND2, CANT1, CANX, CAP1, CAP1P2, CAP2, CAPG, CAPN1, CAPN1-AS1, CAPN10, CAPN10-DT, CAPN12, CAPN13, CAPN14, CAPN15, CAPN2,
CAPN5, CAPN7, CAPN8, CAPN9, CAPNS1, CAPRIN1, CAPRIN2, CAPS, CAPS2, CAPSL, CAPSL-DT, CAPZA1, CAPZA2, CAPZB, CARD10, CARD11, CARD14, CARD19, CARD8, CARD8-AS1, CARD9, CARF, CARHSP1, CARHSP1-DT, CARM1,
CARMIL1, CARMIL2, CARMIL3, CARNMT1, CARS1, CARS2, CASC11, CASC2, CASC3, CASD1, CASK, CASKIN1, CASKIN2, CASP1, CASP10, CASP2, CASP3, CASP4, CASP6, CASP7, CASP8, CASP8AP2, CASP9, CASS4, CAST,
CASTOR1, CASTOR2, CASTOR3P, CASZ1, CAT, CATIP, CATIP-AS1, CATSPER1, CATSPER2P1, CATSPERD, CATSPERE, CATSPERG, CATSPERQ, CATSPERT, CATSPERZ, CAV1, CAV2, CAV2-DT, CAVIN1, CAVIN3, CBARP, CBFA2T2, CBFA2T3, CBFB, CBL,
CBLB, CBLC, CBLL1, CBLL1-AS1, CBLN1, CBLN2, CBLN3, CBR1, CBR3-AS1, CBR4, CBX1, CBX2, CBX3, CBX3P2, CBX4, CBX5, CBX6, CBX7, CBX8, CBY1, CC2D1A, CC2D1B, CC2D2A, CC2D2B, CCAR1,
CCAR2, CCBE1, CCDC102A, CCDC102B, CCDC106, CCDC107, CCDC110, CCDC112, CCDC116, CCDC117, CCDC12, CCDC120, CCDC121, CCDC122, CCDC124, CCDC125, CCDC126, CCDC127, CCDC13, CCDC134, CCDC136, CCDC137, CCDC137P1, CCDC138, CCDC14,
CCDC140, CCDC142, CCDC144CP, CCDC144NL, CCDC146, CCDC148, CCDC149, CCDC15, CCDC150, CCDC157, CCDC159, CCDC162P, CCDC163, CCDC169, CCDC169-SOHLH2, CCDC170, CCDC171, CCDC174, CCDC175, CCDC177, CCDC18, CCDC180, CCDC181, CCDC183, CCDC184,
CCDC186, CCDC188, CCDC190, CCDC191, CCDC192, CCDC194, CCDC196, CCDC22, CCDC24, CCDC25, CCDC28A, CCDC28A-AS1, CCDC28B, CCDC3, CCDC30, CCDC32, CCDC33, CCDC34, CCDC38, CCDC39-AS1, CCDC40, CCDC42, CCDC43, CCDC47, CCDC51,
CCDC57, CCDC59, CCDC6, CCDC60, CCDC61, CCDC62, CCDC63, CCDC66, CCDC68, CCDC69, CCDC7, CCDC71, CCDC71L, CCDC74A, CCDC74B, CCDC77, CCDC78, CCDC8, CCDC80, CCDC81, CCDC82, CCDC83, CCDC85A, CCDC85C, CCDC86,
CCDC86P2, CCDC87, CCDC88A, CCDC88B, CCDC88C, CCDC88C-DT, CCDC89, CCDC9, CCDC90B, CCDC91, CCDC92, CCDC92B, CCDC93, CCDC97, CCDC9B, CCER1, CCER2, CCHCR1, CCL16, CCL17, CCL2, CCL24, CCL26, CCL27, CCM2,
CCM2L, CCN1, CCN2, CCN3, CCN5, CCNA1, CCNA2, CCNB1, CCNB1IP1, CCNB2, CCNB3, CCNC, CCND1, CCND2, CCND2-AS1, CCND3, CCNDBP1, CCNE1, CCNE2, CCNF, CCNG1, CCNG2, CCNH, CCNI, CCNJ,
CCNJL, CCNK, CCNL1, CCNL2, CCNO, CCNO-DT, CCNQ, CCNT1, CCNT2, CCNY, CCNYL1, CCNYL2, CCP110, CCPG1, CCR1, CCR10, CCR3, CCR5, CCR5AS, CCRL2, CCS, CCSAP, CCSER1, CCSER2, CCT2,
CCT3, CCT4, CCT5, CCT6A, CCT6B, CCT6P1, CCT6P3, CCT7, CCT8, CCZ1, CCZ1B, CCZ1P1, CD101-AS1, CD109, CD109-AS1, CD151, CD163L1, CD164, CD164L2, CD180, CD19, CD1C, CD22, CD24, CD27-AS1,
CD274, CD276, CD2AP, CD2BP2, CD300LD, CD300LD-AS1, CD300LG, CD302, CD320, CD33, CD34, CD37, CD3D, CD40, CD44, CD46, CD46P1, CD47, CD52, CD53, CD55, CD58, CD59, CD5L, CD6,
CD63, CD63-AS1, CD68, CD69, CD7, CD70, CD72, CD74, CD80, CD81, CD81-AS1, CD82, CD83, CD84, CD8A, CD9, CD99, CD99L2, CD99P1, CDADC1, CDAN1, CDC123, CDC14A, CDC14B, CDC16,
CDC20, CDC20-DT, CDC20B, CDC23, CDC25A, CDC25B, CDC25C, CDC26, CDC27, CDC34, CDC37, CDC37L1, CDC37L1-DT, CDC40, CDC42, CDC42BPA, CDC42BPB, CDC42BPG, CDC42EP1, CDC42EP2, CDC42EP3, CDC42EP4, CDC42SE1, CDC42SE2, CDC45,
CDC50A, CDC50B, CDC5L, CDC6, CDC7, CDC73, CDCA2, CDCA3, CDCA4, CDCA5, CDCA7, CDCA7L, CDCA8, CDH12, CDH13-AS2, CDH15, CDH18, CDH19, CDH20, CDH22, CDH23, CDH23-AS1, CDH24, CDH26, CDH3,
CDH3-AS1, CDH6, CDH7, CDH8, CDHR2, CDHR3, CDHR5, CDIN1, CDIP1, CDIPT, CDIPTOSP, CDK1, CDK10, CDK11A, CDK11B, CDK12, CDK13, CDK14, CDK15, CDK16, CDK17, CDK18, CDK19, CDK2, CDK20,
CDK2AP1, CDK2AP2, CDK3, CDK4, CDK5, CDK5R1, CDK5RAP1, CDK5RAP2, CDK5RAP3, CDK6, CDK6-AS1, CDK7, CDK8, CDK9, CDKAL1, CDKL1, CDKL2, CDKL3, CDKL4, CDKL5, CDKN1A, CDKN1B, CDKN1C, CDKN2A, CDKN2AIP,
CDKN2B, CDKN2B-AS1, CDKN2C, CDKN2D, CDKN3, CDNF, CDON, CDPF1, CDR2, CDR2-DT, CDR2L, CDRT15P3, CDS1, CDS2, CDSN, CDT1, CDV3, CDYL, CDYL-AS1, CDYL2, CEACAM1, CEACAM16-AS1, CEACAM19, CEACAM4, CEACAM7,
CEBPA, CEBPA-DT, CEBPB, CEBPB-AS1, CEBPD, CEBPG, CEBPZ, CEBPZOS, CECR2, CELA3B, CELF1, CELF2, CELF3, CELF4, CELF5, CELF6, CELSR1, CELSR2, CELSR3, CEMIP, CEMIP2, CEMP1, CENATAC, CEND1, CENPA,
CENPB, CENPBD1P, CENPC, CENPE, CENPF, CENPH, CENPI, CENPK, CENPL, CENPM, CENPN, CENPO, CENPP, CENPQ, CENPS, CENPS-CORT, CENPT, CENPU, CENPV, CENPW, CENPX, CEP104, CEP112, CEP120, CEP126,
CEP128, CEP131, CEP135, CEP15, CEP152, CEP162, CEP164, CEP170, CEP170B, CEP19, CEP192, CEP192P1, CEP20, CEP250, CEP290, CEP295, CEP295NL, CEP350, CEP41, CEP43, CEP44, CEP55, CEP57, CEP57L1, CEP63,
CEP68, CEP70, CEP72, CEP76, CEP78, CEP83, CEP83-DT, CEP85, CEP85L, CEP89, CEP95, CEP97, CEPT1, CERCAM, CERK, CERKL, CEROX1, CERS2, CERS4, CERS5, CERS6, CERT1, CES2, CES3, CES4A,
CES5A, CETN2, CETN3, CETN3-AS1, CFAP119, CFAP126, CFAP144, CFAP157, CFAP161, CFAP184, CFAP20, CFAP206, CFAP20DC, CFAP20DC-AS1, CFAP210, CFAP221, CFAP251, CFAP263, CFAP276, CFAP298, CFAP298-TCP10L, CFAP299, CFAP300, CFAP36, CFAP410,
CFAP418, CFAP418-AS1, CFAP43, CFAP45, CFAP46, CFAP47, CFAP52, CFAP53, CFAP54, CFAP57, CFAP58, CFAP58-DT, CFAP61, CFAP65, CFAP65-AS1, CFAP68, CFAP69, CFAP69P1, CFAP70, CFAP73, CFAP74, CFAP77, CFAP90, CFAP91, CFAP92,
CFAP95, CFAP95-DT, CFAP96, CFAP97, CFAP99, CFB, CFD, CFDP1, CFH, CFI, CFL1, CFL1P1, CFL2, CFLAR, CFLAR-AS1, CFP, CFTR, CGA, CGB2, CGB7, CGGBP1, CGN, CGNL1, CGREF1, CGRRF1,
CHAC1, CHAC2, CHAF1A, CHAF1B, CHAMP1, CHCHD1, CHCHD10, CHCHD2, CHCHD3, CHCHD4, CHCHD5, CHCHD6, CHCHD7, CHCT1, CHD1, CHD1L, CHD2, CHD3, CHD4, CHD5, CHD6, CHD7, CHD8, CHD9, CHD9NB,
CHDH, CHEK1, CHEK2, CHEK2P2, CHERP, CHFR, CHI3L1, CHI3L2, CHIAP1, CHIC1, CHIC2, CHID1, CHILL1, CHIT1, CHKA, CHKB, CHKB-CPT1B, CHKB-DT, CHLSN, CHM, CHML, CHMP1A, CHMP1B, CHMP2A, CHMP2B,
CHMP3, CHMP4A, CHMP4B, CHMP4C, CHMP5, CHMP6, CHMP7, CHN1, CHN2, CHODL, CHORDC1, CHP1, CHP2, CHPF, CHPF2, CHPT1, CHRAC1, CHRD, CHRDL2, CHRM1-AS1, CHRM2, CHRM3, CHRM3-AS2, CHRNA1, CHRNA2,
CHRNA4, CHRNA5, CHRNA6, CHRNA7, CHRNA9, CHRNB1, CHRNB2, CHRNB4, CHRNE, CHRNG, CHROMR, CHST10, CHST11, CHST12, CHST14, CHST15, CHST2, CHST3, CHST7, CHST8, CHST9, CHSY1, CHSY3, CHTF18, CHTF8,
CHTOP, CHUK, CHURC1, CHURC1-FNTB, CIAO1, CIAO2A, CIAO2B, CIAO3, CIAPIN1, CIART, CIB1, CIB2, CIB4, CIBAR1, CIBAR1-DT, CIBAR2, CIC, CIDEB, CIDEC, CIDECP1, CIITA, CILK1, CILP2, CIMAP1B, CIMAP1C,
CIMAP1D, CIMAP3, CIMIP1, CIMIP2C, CIMIP5, CIMIP6, CINP, CIP2A, CIPC, CIRBP, CIRBP-AS1, CIRSR, CISD1, CISD2, CISD3, CISH, CISTR, CIT, CITED1, CITED2, CITED4, CIZ1, CKAP2, CKAP2-DT, CKAP2L,
CKAP4, CKAP5, CKB, CKLF, CKLF-CMTM1, CKMT2, CKMT2-AS1, CKS1B, CKS2, CLASP1, CLASP2, CLASRP, CLBA1, CLCC1, CLCF1, CLCN2, CLCN3, CLCN4, CLCN5, CLCN6, CLCN7, CLCNKB, CLDN1, CLDN11, CLDN12,
CLDN14-AS1, CLDN15, CLDN16, CLDN18, CLDN2, CLDN23, CLDN24, CLDN3, CLDN4, CLDN6, CLDN7, CLDN9, CLDND1, CLDND1-AS1, CLDND2, CLEC11A, CLEC16A, CLEC2B, CLEC2L, CLEC4C, CLEC4OP, CLEC5A, CLGN, CLHC1, CLIC1,
CLIC2, CLIC3, CLIC4, CLIC5, CLIC6, CLINT1, CLIP1, CLIP2, CLIP4, CLK1, CLK2, CLK3, CLK4, CLLU1, CLMAT3, CLN3, CLN5, CLN6, CLN8, CLN8-AS1, CLNK, CLNS1A, CLOCK, CLP1, CLPB,
CLPP, CLPSL1, CLPSL2, CLPTM1, CLPTM1L, CLPTM1LP1, CLPX, CLSPN, CLSTN1, CLSTN2, CLSTN3, CLTA, CLTB, CLTC, CLTCL1, CLU, CLUH, CLUHP3, CLUL1, CLVS1, CLXN, CLYBL, CMAS, CMBL, CMC1,
CMC2, CMC4, CMIP, CMKLR1, CMPK1, CMPK1P2, CMPK2, CMTM1, CMTM3, CMTM4, CMTM6, CMTM7, CMTM8, CMTR1, CMTR2, CMYA5, CNBD2, CNBP, CNDP2, CNEP1R1, CNGA1, CNGA4, CNGB1, CNIH1, CNIH2,
CNIH3, CNIH3-AS2, CNIH4, CNKSR1, CNKSR3, CNN1, CNN2, CNN3, CNNM2, CNNM3, CNNM4, CNOT1, CNOT10, CNOT11, CNOT12, CNOT2, CNOT3, CNOT4, CNOT6, CNOT6L, CNOT7, CNOT8, CNOT9, CNP, CNPPD1,
CNPY1, CNPY2, CNPY3, CNPY4, CNR1, CNST, CNTD1, CNTFR, CNTLN, CNTN2, CNTN3, CNTN4, CNTN5, CNTNAP1, CNTNAP2, CNTNAP3C, CNTNAP5, CNTNAP5-DT, CNTRL, CNTROB, COA1, COA3, COA4, COA5, COA6,
COA6-AS1, COA7, COA8, COASY, COBL, COBLL1, COCH, COCH-AS1, COG1, COG2, COG3, COG4, COG5, COG6, COG7, COG8, COIL, COL11A2, COL11A2P1, COL12A1, COL13A1, COL14A1, COL16A1, COL18A1, COL18A1-AS2,
COL19A1, COL1A1, COL21A1, COL22A1, COL23A1, COL25A1, COL25A1-DT, COL27A1, COL28A1, COL4A3, COL4A4, COL5A1, COL6A1, COL6A2, COL6A3, COL6A4P1, COL7A1, COL8A1, COL8A2, COL9A2, COL9A3, COLEC11, COLGALT1, COLGALT2, COMMD1,
COMMD10, COMMD2, COMMD3, COMMD3-BMI1, COMMD4, COMMD5, COMMD6, COMMD7, COMMD8, COMMD9, COMP, COMT, COMTD1, COP1, COPA, COPB1, COPB2, COPB2-DT, COPE, COPG1, COPG2, COPRS, COPS2, COPS3, COPS4,
COPS5, COPS6, COPS7A, COPS7B, COPS8, COPS8-DT, COPS9, COPZ1, COPZ2, COQ10A, COQ10B, COQ2, COQ3, COQ4, COQ5, COQ6, COQ7, COQ7-DT, COQ8A, COQ8B, COQ9, CORO1A, CORO1B, CORO1C, CORO2A,
CORO2B, CORO6, CORO7, CORO7-PAM16, COSMOC, COTL1, COX10, COX10-DT, COX11, COX14, COX15, COX16, COX17, COX18, COX19, COX20, COX4I1, COX5A, COX5B, COX6A1, COX6B1, COX6B1P6, COX6B2, COX6C, COX6CP7,
COX7A2, COX7A2L, COX7B, COX7C, COX7CP4, COX8A, COX8C, COXFA4, COXFA4L2, COXFA4L3, CP, CPA3, CPAMD8, CPAP, CPB2-AS1, CPD, CPE, CPEB1, CPEB1-AS1, CPEB2, CPEB2-DT, CPEB3, CPEB4, CPED1, CPLANE1,
CPLANE2, CPLX2, CPLX3, CPM, CPN1, CPNE1, CPNE2, CPNE3, CPNE4, CPNE5, CPNE7, CPNE8, CPOX, CPPED1, CPQ, CPS1, CPSF1, CPSF2, CPSF3, CPSF4, CPSF6, CPSF7, CPT1A, CPT1B, CPT1C,
CPT2, CPTP, CPVL, CPXM1, CPZ, CR1L, CR2, CR559946.1, CR848007.1, CRABP1, CRABP2, CRACD, CRACDL, CRACR2A, CRACR2B, CRADD, CRAMP1, CRAT, CRB2, CRB3, CRBN, CRCP, CREB1, CREB3, CREB3L1,
CREB3L2, CREB3L2-AS1, CREB3L3, CREB3L4, CREB5, CREBBP, CREBL2, CREBRF, CREBZF, CREG1, CREG2, CRELD1, CRELD2, CREM, CRHR1, CRIM1, CRIM1-DT, CRIP1, CRIP1P3, CRIP2, CRIP3, CRIPT, CRISP3, CRISPLD1, CRISPLD2,
CRK, CRKL, CRLF1, CRLF2, CRLF3, CRLS1, CRMP1, CRNKL1, CROCC, CROCCP2, CROCCP3, CROT, CRPPA, CRPPA-AS1, CRTAM, CRTAP, CRTC1, CRTC2, CRTC3, CRTC3-AS1, CRY1, CRY2, CRYAB, CRYBB2, CRYBB2P1,
CRYBG1, CRYBG2, CRYBG3, CRYGEP, CRYGS, CRYL1, CRYM, CRYZ, CRYZL1, CRYZL2P, CRYZL2P-SEC16B, CS, CSAD, CSAG1, CSAG4, CSDE1, CSE1L, CSE1L-DT, CSF1, CSF1R, CSF2, CSF2RA, CSF2RB, CSF3R, CSGALNACT1,
CSGALNACT2, CSGALNACT2-DT, CSHL1, CSK, CSKMT, CSMD1, CSMD3, CSNK1A1, CSNK1A1P1, CSNK1D, CSNK1E, CSNK1G1, CSNK1G2, CSNK1G3, CSNK2A1, CSNK2A2, CSNK2B, CSPG4, CSPG5, CSPP1, CSRNP1, CSRNP2, CSRP1, CSRP1-AS1, CSRP2,
CST2, CST3, CST9, CSTB, CSTF1, CSTF2, CSTF2T, CSTF3, CSTF3-DT, CSTPP1, CT45A10, CT62, CT66, CT70, CT75, CT83, CTAGE1, CTAGE14P, CTAGE7P, CTB-30L5.1, CTBP1, CTBP1-DT, CTBP2, CTBS, CTC1,
CTCF, CTCFL, CTDNEP1, CTDP1, CTDP1-DT, CTDSP1, CTDSP2, CTDSPL, CTDSPL2, CTF1, CTH, CTHRC1, CTIF, CTNNA1, CTNNA1-AS1, CTNNA2, CTNNA3, CTNNAL1, CTNNB1, CTNNBIP1, CTNNBL1, CTNND1, CTNND2, CTNS, CTPS1,
CTPS2, CTR9, CTRB2, CTSA, CTSB, CTSC, CTSD, CTSF, CTSH, CTSO, CTSS, CTSV, CTSZ, CTTN, CTTNBP2, CTTNBP2NL, CTU1, CTU2, CTXN1, CU104787.1, CUEDC1, CUEDC2, CUL1, CUL2, CUL3,
CUL4A, CUL4B, CUL5, CUL7, CUL9, CUTA, CUTALP, CUTC, CUX1, CUX2, CWC15, CWC22, CWC25, CWC27, CWF19L1, CWF19L2, CX3CL1, CXADR, CXCL1, CXCL11, CXCL12, CXCL14, CXCL16, CXCL2, CXCL3,
CXCL8, CXCR4, CXorf38, CXorf58, CXorf65, CXXC1, CXXC4, CXXC5, CXXC5-AS1, CYB561, CYB561A3, CYB561D1, CYB561D2, CYB5A, CYB5B, CYB5D1, CYB5D2, CYB5R1, CYB5R2, CYB5R3, CYB5R4, CYB5R5, CYBA, CYBC1, CYBRD1,
CYC1, CYCS, CYFIP1, CYFIP2, CYGB, CYLD, CYP19A1, CYP1A1, CYP1B1, CYP1B1-AS1, CYP20A1, CYP24A1, CYP26A1, CYP27A1, CYP27B1, CYP2A6, CYP2AB1P, CYP2B6, CYP2E1, CYP2F1, CYP2J2, CYP2R1, CYP2S1, CYP2T1P, CYP2U1,
CYP2W1, CYP39A1, CYP3A5, CYP46A1, CYP4A11, CYP4B1, CYP4F11, CYP4F22, CYP4F3, CYP4F36P, CYP4F8, CYP4V2, CYP4Z1, CYP4Z2P, CYP51A1, CYP51A1-AS1, CYREN, CYRIA, CYRIB, CYSRT1, CYSTM1, CYTH1, CYTH2, CYTH3, CYTH4,
CYTIP, CZIB, CZIB-DT, D2HGDH, DAAM1, DAAM2, DAB1, DAB2, DAB2IP, DACT1, DACT3-AS1, DAD1, DAG1, DAGLA, DAGLB, DALRD3, DANCR, DAND5, DANT2, DAP, DAP-DT, DAP3, DAPK1, DAPK2, DAPK3,
DARS1, DARS1-AS1, DARS2, DAW1, DAXX, DAZAP1, DAZAP2, DBF4, DBF4B, DBI, DBIL5P, DBN1, DBNDD1, DBNDD2, DBNL, DBP, DBR1, DBT, DBX2, DCAF1, DCAF10, DCAF11, DCAF12, DCAF13, DCAF15,
DCAF16, DCAF17, DCAF4, DCAF5, DCAF6, DCAF7, DCAF8, DCAKD, DCBLD1, DCBLD2, DCDC1, DCDC2, DCDC2B, DCHS2, DCK, DCLK1, DCLRE1A, DCLRE1B, DCLRE1C, DCP1A, DCP1B, DCP2, DCPH1, DCSTAMP, DCTD,
DCTN1, DCTN2, DCTN3, DCTN4, DCTN5, DCTN6, DCTN6-DT, DCTPP1, DCUN1D1, DCUN1D2, DCUN1D3, DCUN1D4, DCUN1D5, DCXR, DCXR-DT, DDA1, DDAH1, DDAH2, DDB1, DDB2, DDC, DDC-AS1, DDHD1, DDHD1-DT, DDHD2,
DDI2, DDIAS, DDIT3, DDIT4, DDIT4-AS1, DDN-AS1, DDOST, DDR1, DDRGK1, DDX1, DDX10, DDX11, DDX11-AS1, DDX11L10, DDX11L17, DDX11L2, DDX11L5, DDX17, DDX18, DDX18P3, DDX19A, DDX19A-DT, DDX19B, DDX20, DDX21,
DDX23, DDX24, DDX25, DDX27, DDX28, DDX31, DDX39A, DDX39B, DDX39B-AS1, DDX39BP2, DDX3P2, DDX3X, DDX41, DDX42, DDX46, DDX47, DDX49, DDX5, DDX50, DDX51, DDX52, DDX54, DDX55, DDX56, DDX59,
DDX59-AS1, DDX6, DDX60L, DEAF1, DECR1, DECR2, DEDD, DEDD2, DEF6, DEF8, DEFA5, DEFB116, DEFB129, DEFB133, DEGS1, DEGS2, DEK, DELE1, DEMA1, DENND10, DENND11, DENND1A, DENND1B, DENND2A, DENND2B,
DENND2C, DENND2D, DENND3, DENND3-AS1, DENND4A, DENND4B, DENND4C, DENND5A, DENND5B, DENND5B-AS1, DENND6A, DENND6A-DT, DENND6B, DENR, DEPDC1, DEPDC1-AS1, DEPDC1B, DEPDC4, DEPDC5, DEPDC7, DEPP1, DEPTOR, DERA, DERL1, DERL2,
DERL3, DESI1, DESI2, DET1, DEUP1, DEXI, DFFA, DFFB, DGAT1, DGAT2, DGAT2-DT, DGCR11, DGCR2, DGCR5-1, DGCR6L, DGCR8, DGKA, DGKD, DGKE, DGKG, DGKH, DGKI, DGKQ, DGKZ, DGLUCY,
DGUOK, DGUOK-AS1, DHCR24, DHCR7, DHCR7-DT, DHDDS, DHDH, DHFR, DHFR2, DHH-AS1, DHODH, DHPS, DHRS1, DHRS11, DHRS12, DHRS13, DHRS2, DHRS3, DHRS4, DHRS4-AS1, DHRS4L1, DHRS4L2, DHRS7, DHRS7B, DHRS9,
DHTKD1, DHX15, DHX16, DHX29, DHX30, DHX32, DHX33, DHX34, DHX35, DHX36, DHX37, DHX38, DHX40, DHX57, DHX58, DHX8, DHX9, DIABLO, DIAPH1, DIAPH1-AS1, DIAPH2, DIAPH2-AS1, DIAPH3, DICER1, DICER1-AS1,
DIDO1, DIMT1, DIO2, DIO2-AS1, DIP2A, DIP2A-IT1, DIP2B, DIP2C, DIP2C-AS1, DIPK1A, DIPK1B, DIPK2A, DIRAS2, DIRC3, DIS3, DIS3L, DIS3L-AS1, DIS3L2, DISC1, DISC1-IT1, DISP2, DISP3, DIXDC1, DKC1, DKFZP434A062,
DKK1, DKKL1, DLAT, DLC1, DLD, DLEC1, DLEU2, DLG1, DLG1-AS1, DLG2, DLG3, DLG4, DLG5, DLGAP1, DLGAP1-AS4, DLGAP1-AS5, DLGAP1-AS6, DLGAP2, DLGAP4, DLGAP4-AS1, DLGAP5, DLK1, DLK2, DLL1, DLL3,
DLL4, DLST, DLX1, DLX2, DLX2-DT, DLX3, DLX4, DLX5, DLX6, DMAC2, DMAC2L, DMAP1, DMBX1, DMC1, DMD, DMGDH, DMKN, DMPK, DMRT2, DMRTC2, DMTF1, DMTF1-AS1, DMTN, DMWD, DMXL1,
DMXL2, DNA2, DNAAF1, DNAAF10, DNAAF11, DNAAF19, DNAAF2, DNAAF3, DNAAF4, DNAAF4-CCPG1, DNAAF5, DNAAF6, DNAAF8, DNAAF9, DNAH1, DNAH10, DNAH11, DNAH12, DNAH14, DNAH17, DNAH2, DNAH3, DNAH6, DNAH7, DNAH8,
DNAH9, DNAI1, DNAI3, DNAI4, DNAI7, DNAJA1, DNAJA2, DNAJA2-DT, DNAJA3, DNAJA4-DT, DNAJB1, DNAJB11, DNAJB12, DNAJB13, DNAJB14, DNAJB2, DNAJB3, DNAJB4, DNAJB5, DNAJB5-DT, DNAJB6, DNAJB6P8, DNAJB9, DNAJC1, DNAJC10,
DNAJC11, DNAJC13, DNAJC14, DNAJC16, DNAJC17, DNAJC18, DNAJC19, DNAJC19P4, DNAJC2, DNAJC21, DNAJC22, DNAJC24, DNAJC25, DNAJC25-GNG10, DNAJC27, DNAJC27-AS1, DNAJC28, DNAJC3, DNAJC3-DT, DNAJC30, DNAJC4, DNAJC5, DNAJC5B, DNAJC6, DNAJC7,
DNAJC8, DNAJC9, DNAJC9-AS1, DNAL1, DNAL4, DNALI1, DNASE1, DNASE1L1, DNASE1L2, DNASE2, DND1, DNER, DNLZ, DNM1, DNM1L, DNM2, DNM3, DNMBP, DNMBP-AS1, DNMT1, DNMT3A, DNMT3B, DNPEP, DNPEP-AS1, DNPH1,
DNTTIP1, DNTTIP2, DOC2A, DOC2B, DOCK1, DOCK11, DOCK2, DOCK3, DOCK4, DOCK5, DOCK6, DOCK7, DOCK7-DT, DOCK8, DOCK9, DOHH, DOK1, DOK2, DOK3, DOK4, DOK5, DOK6, DOK7, DOLK, DOLPP1,
DONSON, DOP1A, DOP1B, DORIP1, DOT1L, DOT1L-AS1, DPAGT1, DPCD, DPEP1, DPEP2, DPF1, DPF2, DPF3, DPH1, DPH2, DPH3, DPH5, DPH5-DT, DPH6, DPH6-DT, DPH7, DPM1, DPM2, DPM3, DPP3,
DPP4, DPP7, DPP8, DPP9, DPP9-AS1, DPY19L1, DPY19L2, DPY19L2P1, DPY19L2P2, DPY19L2P3, DPY19L2P4, DPY19L3, DPY19L3-DT, DPY19L4, DPY30, DPYD, DPYS, DPYSL2, DPYSL3, DPYSL5, DR1, DRAM1, DRAM2, DRAP1, DRAXIN,
DRC1, DRC10, DRC11, DRC12, DRC2, DRC3, DRC4, DRC5, DRC7, DRC8, DRC9, DRD1, DRD2, DRD3, DRG1, DRG2, DROSHA, DSC2, DSC3, DSCAM-AS1, DSCAML1, DSCC1, DSCR4, DSCR8, DSCR9,
DSE, DSEL-AS1, DSG2, DSN1, DSP, DSP-AS1, DST, DSTN, DSTYK, DTD1, DTD2, DTL, DTNA, DTNB, DTNBP1, DTWD1, DTWD2, DTX1, DTX2, DTX3, DTX3L, DTX4, DTYMK, DUBR, DUOX1,
DUOXA1, DUS1L, DUS2, DUS3L, DUS4L, DUSP1, DUSP10, DUSP11, DUSP12, DUSP13B, DUSP14, DUSP15, DUSP16, DUSP18, DUSP19, DUSP2, DUSP22, DUSP23, DUSP26, DUSP28, DUSP3, DUSP4, DUSP5, DUSP6, DUSP7,
DUSP8, DUSP9, DUT, DUT-AS1, DUTP6, DUX4L17, DUX4L18, DUX4L34, DVL1, DVL2, DVL3, DXO, DYM, DYNC1H1, DYNC1I1, DYNC1I2, DYNC1LI1, DYNC1LI2, DYNC1LI2-DT, DYNC2H1, DYNC2I1, DYNC2I2, DYNC2LI1, DYNLL1, DYNLL2,
DYNLL2-DT, DYNLRB1, DYNLRB2, DYNLT1, DYNLT2, DYNLT2B, DYNLT3, DYNLT4, DYRK1A, DYRK1B, DYRK2, DYRK3, DYRK3-AS1, DYRK4, DYSF, DZANK1, DZIP1, DZIP1L, DZIP3, E2F1, E2F2, E2F3, E2F4, E2F5, E2F6,
E2F7, E2F8, E4F1, EAF1, EAF2, EAPP, EARS2, EBAG9, EBAG9P1, EBF1, EBF2, EBF4, EBI3, EBLN1, EBLN3P, EBNA1BP2, EBP, EBPL, ECD, ECE1, ECE2, ECH1, ECHDC1, ECHDC2, ECHDC3,
ECHS1, ECI1, ECI1-AS1, ECI2, ECI2-DT, ECM1, ECPAS, ECSIT, ECT2, ECT2L, EDAR, EDC3, EDC4, EDDM13, EDEM1, EDEM2, EDEM3, EDF1, EDIL3, EDIL3-DT, EDN1, EDN2, EDN3, EDRF1, EDRF1-DT,
EEA1, EED, EEF1A1, EEF1A1P23, EEF1A1P45, EEF1A2, EEF1AKMT1, EEF1AKMT2, EEF1AKMT3, EEF1B2, EEF1D, EEF1DP4, EEF1E1, EEF1G, EEF2, EEF2K, EEF2KMT, EEFSEC, EEIG1, EEIG2, EEPD1, EFCAB10, EFCAB11, EFCAB12, EFCAB13,
EFCAB14, EFCAB5, EFCAB6, EFCAB6-DT, EFCAB7, EFEMP1, EFEMP2, EFHB, EFHC1, EFHC2, EFHD1, EFHD2, EFL1, EFNA1, EFNA2, EFNA3, EFNA4, EFNA4-EFNA3, EFNA5, EFNB1, EFNB2, EFNB3, EFR3A, EFR3B, EFS,
EFTUD2, EGF, EGFL7, EGFL8, EGFLAM-AS5, EGFR, EGILA, EGLN1, EGLN2, EGLN3, EGOT, EGR1, EGR2, EGR3, EGR4, EHBP1, EHBP1-AS1, EHBP1L1, EHD1, EHD2, EHD3, EHD4, EHF, EHHADH, EHMT1,
EHMT2, EI24, EID1, EID2, EID2B, EIF1, EIF1AD, EIF1AX, EIF1B, EIF2A, EIF2AK1, EIF2AK2, EIF2AK3, EIF2AK3-DT, EIF2AK4, EIF2B1, EIF2B2, EIF2B3, EIF2B4, EIF2B5, EIF2D, EIF2S1, EIF2S2, EIF2S3, EIF3A,
EIF3B, EIF3D, EIF3E, EIF3EP3, EIF3F, EIF3G, EIF3H, EIF3I, EIF3IP2, EIF3J, EIF3J-DT, EIF3K, EIF3L, EIF3M, EIF4A1, EIF4A2, EIF4A3, EIF4B, EIF4E, EIF4E1B, EIF4E2, EIF4E3, EIF4EBP1, EIF4EBP2, EIF4EBP3,
EIF4ENIF1, EIF4G1, EIF4G2, EIF4G3, EIF4H, EIF5, EIF5A, EIF5A2, EIF5AP2, EIF5B, EIF6, EIPR1, ELAC1, ELAC2, ELANE, ELAPOR1, ELAPOR2, ELAVL1, ELAVL2, ELAVL3, ELF1, ELF2, ELF3, ELF4, ELF5,
ELFN1, ELFN1-AS1, ELFN2, ELK1, ELK3, ELK4, ELL, ELL2, ELL3, ELMO1, ELMO2, ELMO3, ELMOD1, ELMOD2, ELMOD3, ELN, ELN-AS1, ELOA, ELOA-AS1, ELOB, ELOC, ELOF1, ELOVL1, ELOVL2, ELOVL2-AS1,
ELOVL3, ELOVL4, ELOVL5, ELOVL6, ELOVL7, ELP1, ELP2, ELP3, ELP4, ELP5, ELP6, EMB, EMBP1, EMC1, EMC1-AS1, EMC10, EMC2, EMC3, EMC4, EMC6, EMC7, EMC8, EMC9, EMD, EME1,
EME2, EMG1, EMG1-1, EMID1, EMILIN2, EMILIN3, EML1, EML2, EML2-AS1, EML3, EML4, EML5, EML6, EMP1, EMP2, EMP3, EMSY, EMSY-DT, EMX1, EN1, EN2, EN2-DT, ENAH, ENC1, ENDOD1,
ENDOG, ENDOV, ENG, ENGASE, ENHO, ENKD1, ENKUR, ENO1, ENO1-AS1, ENO2, ENO3, ENO4, ENOPH1, ENOSF1, ENOX1, ENOX2, ENPP1, ENPP3, ENPP4, ENPP5, ENPP7P10, ENSA, ENSG00000004866, ENSG00000063587, ENSG00000064489,
ENSG00000100101, ENSG00000103832, ENSG00000105793, ENSG00000105889, ENSG00000111671, ENSG00000111780, ENSG00000111850, ENSG00000112541, ENSG00000115239, ENSG00000116957, ENSG00000119812, ENSG00000120341, ENSG00000120709, ENSG00000124224, ENSG00000124593, ENSG00000125514, ENSG00000130703, ENSG00000132204, ENSG00000132832, ENSG00000133961, ENSG00000137843, ENSG00000139323, ENSG00000140650, ENSG00000141858, ENSG00000141979,
ENSG00000142539, ENSG00000144455, ENSG00000144785, ENSG00000145075, ENSG00000145391, ENSG00000145835, ENSG00000145979, ENSG00000146521, ENSG00000148362, ENSG00000149557, ENSG00000151067, ENSG00000151327, ENSG00000151611, ENSG00000152926, ENSG00000154874, ENSG00000156273, ENSG00000158169, ENSG00000158747, ENSG00000159216, ENSG00000159239, ENSG00000159247, ENSG00000159712, ENSG00000162840, ENSG00000163156, ENSG00000163602,
ENSG00000164053, ENSG00000165121, ENSG00000166272, ENSG00000166848, ENSG00000167774, ENSG00000167807, ENSG00000168852, ENSG00000169084, ENSG00000169093, ENSG00000170089, ENSG00000170919, ENSG00000171570, ENSG00000171714, ENSG00000172014, ENSG00000172974, ENSG00000173366, ENSG00000174840, ENSG00000175170, ENSG00000176043, ENSG00000176124, ENSG00000176183, ENSG00000176222, ENSG00000176700, ENSG00000176912, ENSG00000176933
